# Bannayan-Riley-Ruvalcaba syndrome

Organism: Homo sapiens
Source: Enrichr library Rare Diseases GeneRIF Gene Lists
Set type: genes associated with a disease
Resource: https://www.ncbi.nlm.nih.gov/gene/about-generif

Genes (38):
AKT1, AR, BAP1, BMP2, BMPR1A, CPLANE1, DICER1, FH, FOXO3, GLI3, HYLS1, IL10RA, IL10RB, IRS1, KLLN, MAPRE2, MTOR, NF2, PIK3CA, PTCH1, PTEN, RASAL1, RPS6KB1, RPTOR, SDHB,
SDHD, SEC23B, SHH, SMAD4, SMAD7, SMO, STK11, SUFU, TP53, TSC1, TSC2, TUBB, USF3
